Organism: Homo sapiens
Source: Enrichr library Tabula Sapiens
Set type: marker genes of a cell type
Resource: https://tabula-sapiens-portal.ds.czbiohub.org/

Genes (100):
ACTG1 AGR2 ANXA1 ANXA2 AZGP1 B2M BPIFB1 CD74 CLU CP CXCL17 EEF1A1 FAU FTH1 GSTP1 KRT19 KRT7 LCN2 LGALS3 LTF MSMB MT-ATP6 MT-CO1 MT-CO2 MT-CO3
MT-CYB MT-ND1 MT-ND2 MT-ND3 MT-ND4 MT-ND5 MUC5B MYL6 PIGR PTMA RARRES1 RPL11 RPL12 RPL13A RPL14 RPL15 RPL18 RPL18A RPL19 RPL21 RPL28 RPL29 RPL3 RPL30 RPL32
RPL34 RPL35A RPL36 RPL37 RPL37A RPL39 RPL41 RPL6 RPL7A RPL8 RPL9 RPLP0 RPLP1 RPLP2 RPS11 RPS13 RPS14 RPS15 RPS15A RPS16 RPS18 RPS19 RPS2 RPS23 RPS24
RPS26 RPS27 RPS27A RPS28 RPS29 RPS3 RPS4X RPS5 RPS6 RPS7 RPS8 RPS9 S100A11 S100A2 S100A6 S100P SCGB3A1 SERF2 SLPI TCN1 TFF3 TMSB10 TPT1 WFDC2 XBP1

Gene set: Trachea-goblet Cell
